Organism: Homo sapiens
Source: ChEA3 tissue library, urinary
Content: genes co-expressed with the factor in samples of this tissue

Co-expressed genes (300):
MRPL4, CLPP, ALKBH4, TIMM17B, CD320, C19orf25, SIVA1, ZNF771, COMMD4, SLC39A3, PMPCA, LRWD1, UQCC3, GRWD1, HDDC3, EIF3G, RABL6, NUBP2, C1orf35, DTYMK, CINP, MRPL38, PLEKHJ1, YIF1B, FMC1,
POLR2E, TUBGCP2, RPS19BP1, AURKAIP1, PLD6, ELP6, MRPL40, RPUSD3, MRPS11, SPC24, ANKRD54, MICOS13, CLN6, POLR2F, NDUFS8, ESS2, SGTA, LSM7, MRPL52, TEDC1, NAXE, TACO1, TRIM65, TBC1D10B, SCNM1,
NCAPH2, NT5C3B, FAAP20, MZT2A, MRPS16, RNASEH2C, NABP2, PYCR3, GPANK1, RUVBL1, RHBDD3, ABHD8, NDUFA11, POLR3H, PGAM5, CCDC124, WDR18, MAP2K2, PDXP, AURKB, RNPS1, SLC25A19, MED22, NAA10, TIMM44,
SLC35B1, PAM16, WDR54, MLST8, OGFOD3, POLR2I, MRPS34, WDR83, HARS1, THOP1, RUVBL2, MRPS12, DRG2, NFKBIB, ARL2, TXNL4A, LIN7B, XTBD1, MRPL2, ATAD3B, CTB-50L17.10, GINS2, ARMC6, TIMM29, VPS4A,
MRPL57, DAZAP1, FAM3A, KLHL26, TIMM13, ASB6, TSEN54, C19orf47, MRPL28, WRAP73, ELOF1, CIAO3, UCK1, SDHAF1, MZT2B, PSMG3, CD2BP2, LSM4, THAP7, RNASEH2A, NKIRAS2, BIRC5, INTS11, NDUFB11, MCAT,
MRM3, RANBP3, NOSIP, MRPS26, MRPL12, MRPS24, YDJC, SSNA1, TMEM161A, JMJD4, TIMM22, CHLSN, NDUFA7, FBXW9, DIABLO, BABAM1, UBE2J2, TIPIN, MRPS23, DDX49, OXLD1, GADD45GIP1, MPST, CENPV, RPS15,
POP7, NDUFAF8, SNRNP25, PKN1, REX1BD, PUS1, TRAPPC5, STRA13, APRT, DGCR6L, MRPL23, GPS1, PIGS, GTPBP3, ARL16, TEDC2, MIF, SSU72, EXOSC2, MECR, MCRIP1, GNB1L, TBCB, LAGE3, DCTPP1,
CHID1, MRPS17, NTHL1, FARSA, G6PC3, SNX15, AIMP2, ZNHIT1, MRPS33, SNAP47, NTMT1, UBE2S, USE1, NME3, ATPAF2, MVB12A, FAM216A, EMC10, TARS2, PTDSS2, HDHD5, C12orf43, ELAVL1, PPAN, MPV17L2,
FAM174C, NDUFS6, B3GAT3, NHP2, DBF4B, ARHGDIG, NUDC, SAMM50, DPH1, NOC2L, POLR2D, OTUB1, NME1, ADISSP, RPUSD1, PARK7, TUFM, DYNC2I2, PYCR2, HSD17B10, PSMD4, PSMD8, PEX16, SAC3D1, ZNF511,
TMUB1, RABEPK, PSPH, TMEM160, SCAMP4, MTFP1, ADAT3, SNRPD1, ERI3, TRMT61A, ATAD3A, GMPPB, RANGAP1, TRUB2, NUP85, SNORC, ALYREF, C16orf95, FXN, RFC2, SUPV3L1, BOLA3, CDC34, TXNRD2, MRPL41,
WDR62, TSR3, DNAJC7, TOMM40, PPCDC, NDUFB10, ABCB8, POLL, CFAP119, TOMM22, TRAIP, ZNF696, SLC25A11, CPSF4, UTP11, SMIM12, MRPS7, ATP5MJ, EXOSC4, ZNF576, POLD2, ELP5, ZNF764, RPP25L, ATP5F1D,
PEF1, EXOSC5, POP5, FIBP, TIMM50, POLR2J, HSPBP1, ARHGEF39, NT5C, UBL7, SURF2, METTL26, PDF, MTG2, PIH1D1, KXD1, TMEM11, KLHDC4, PAXX, PSMD9, HIRIP3, CHRNA5, KLHDC3, FLYWCH2, HAUS7

Transcription factor: PIN1 (peptidylprolyl cis/trans isomerase, NIMA-interacting 1)
